microRNA set: NDNL2
Species: Homo sapiens
Database: miEAA, NPInter precursor

microRNAs (1):
hsa-mir-30c-1
